Organism: Homo sapiens
Source: Harmonizome dataset GeneRIF Biological Term Annotations
Set type: biological term
Association: gene-biological term associations from literature-supported statements describing functions of genes
Measurement: association by literature curation

Genes (30):
ABL1, ALB, APP, ATP7A, BACE1, CALR, CFAP57, DKK1, DPP4, EGR1, EVC, FSHR, IRF6, KIF5B, MLC1, MMP14, MMP2, NPR1, NPR2, PLA2G2A, PRKG2, RAB11B, RYR1, SCARF2, SOST,
TFF3, THBS1, TOP1, TPMT, VANGL2

Gene set: van
